Organism: Homo sapiens
Source: Enrichr library BioPlex 2017
Set type: proteins that physically interact with the named protein or belong to its complex
Resource: http://bioplex.hms.harvard.edu/

Genes (11):
ALOX5, BCAT1, BRAF, BTN2A1, C6orf141, DOCK5, PSMC4, RCCD1, SIRT2, VAPA, VAPB

Gene set: RAB3GAP1
